ICD10:L
Homo sapiens, DISEASES (Jensen lab), knowledge channel; confidence from 1 to 5

Genes annotated directly (9):
- ACTB (actin beta): confidence 2, AmyCo | confidence 4, AmyCo
- ACTG1 (actin gamma 1): confidence 2, AmyCo | confidence 4, AmyCo
- GSN (gelsolin): confidence 4, AmyCo | confidence 5, MedlinePlus
- KRT1 (keratin 1): confidence 3, AmyCo | confidence 4, AmyCo; UniProtKB-KW | confidence 5, MedlinePlus
- KRT14 (keratin 14): confidence 3, AmyCo | confidence 4, AmyCo; UniProtKB-KW | confidence 5, MedlinePlus
- KRT5 (keratin 5): confidence 3, AmyCo | confidence 4, AmyCo; UniProtKB-KW | confidence 5, MedlinePlus
- LGALS7 (galectin 7): confidence 2, AmyCo | confidence 4, AmyCo
- SAA1 (serum amyloid A1): confidence 3, AmyCo
- SAA2 (serum amyloid A2): confidence 3, AmyCo

Genes annotated directly: confidence 5, MedlinePlus (130):
- ABCA12 (ATP binding cassette subfamily A member 12)
- ADGRE2 (adhesion G protein-coupled receptor E2)
- AIRE (autoimmune regulator)
- ALDH18A1 (aldehyde dehydrogenase 18 family member A1)
- ALOX12B (arachidonate 12-lipoxygenase, 12R type)
- ALOXE3 (arachidonate epidermal lipoxygenase 3)
- ANGPT1 (angiopoietin 1)
- AR (androgen receptor)
- ATP2A2 (ATPase sarcoplasmic/endoplasmic reticulum Ca2+ transporting 2)
- ATP2C1 (ATPase secretory pathway Ca2+ transporting 1)
- ATP6AP1 (ATPase H+ transporting accessory protein 1)
- ATP6AP2 (ATPase H+ transporting accessory protein 2)
- ATP6V0A2 (ATPase H+ transporting V0 subunit a2)
- ATP6V1A (ATPase H+ transporting V1 subunit A)
- ATP6V1E1 (ATPase H+ transporting V1 subunit E1)
- ATP7A (ATPase copper transporting alpha)
- BANK1 (B cell scaffold protein with ankyrin repeats 1)
- BRAF (B-Raf proto-oncogene, serine/threonine kinase)
- BTNL2 (butyrophilin like 2)
- CA12 (carbonic anhydrase 12)
- CARD11 (caspase recruitment domain family member 11)
- CARD14 (caspase recruitment domain family member 14)
- CASP14 (caspase 14)
- CCL2 (C-C motif chemokine ligand 2)
- CERS3 (ceramide synthase 3)
- CLEC16A (C-type lectin domain containing 16A)
- CRP (C-reactive protein)
- CTC1 (CST telomere replication complex component 1)
- CTNNB1 (catenin beta 1)
- CYLD (CYLD lysine 63 deubiquitinase)
- CYP27B1 (cytochrome P450 family 27 subfamily B member 1)
- CYP4F22 (cytochrome P450 family 4 subfamily F member 22)
- DNASE1 (deoxyribonuclease 1)
- DNASE1L3 (deoxyribonuclease 1L3)
- EFEMP2 (EGF-like fibulin extracellular matrix protein 2)
- ELN (elastin)
- ERBB3 (erb-b2 receptor tyrosine kinase 3)
- ERCC6 (ERCC excision repair 6, chromatin remodeling factor)
- ERCC8 (ERCC excision repair 8, CSA ubiquitin ligase complex subunit)
- F12 (coagulation factor XII)
- FBLN5 (fibulin 5)
- FERMT1 (FERM domain containing kindlin 1)
- FGFR2 (fibroblast growth factor receptor 2)
- FGFR3 (fibroblast growth factor receptor 3)
- FLG (filaggrin)
- FZD6 (frizzled class receptor 6)
- GSTM1 (glutathione S-transferase mu 1)
- HLA-A (major histocompatibility complex, class I, A)
- HLA-B (major histocompatibility complex, class I, B)
- HLA-C (major histocompatibility complex, class I, C)
- HLA-DMB (major histocompatibility complex, class II, DM beta)
- HLA-DPB1 (major histocompatibility complex, class II, DP beta 1)
- HLA-DQA1 (major histocompatibility complex, class II, DQ alpha 1)
- HLA-DQA2 (major histocompatibility complex, class II, DQ alpha 2)
- HLA-DQB1 (major histocompatibility complex, class II, DQ beta 1)
- HLA-DQB2 (major histocompatibility complex, class II, DQ beta 2)
- HLA-DRA (major histocompatibility complex, class II, DR alpha)
- HLA-DRB1 (major histocompatibility complex, class II, DR beta 1)
- HLA-DRB5 (major histocompatibility complex, class II, DR beta 5)
- HRAS (HRas proto-oncogene, GTPase)
- HS3ST6 (heparan sulfate-glucosamine 3-sulfotransferase 6)
- HSPA1B (heat shock protein family A (Hsp70) member 1B)
- ICOS (inducible T cell costimulator)
- IFNG (interferon gamma)
- IKBKG (inhibitor of nuclear factor kappa B kinase regulatory subunit gamma)
- IKZF4 (IKAROS family zinc finger 4)
- IL12B (interleukin 12B)
- IL13 (interleukin 13)
- IL16 (interleukin 16)
- IL1B (interleukin 1 beta)
- IL1RN (interleukin 1 receptor antagonist)
- IL2 (interleukin 2)
- IL23R (interleukin 23 receptor)
- IL2RA (interleukin 2 receptor subunit alpha)
- IL31RA (interleukin 31 receptor A)
- IL4 (interleukin 4)
- ITPKC (inositol-trisphosphate 3-kinase C)
- KLRK1 (killer cell lectin like receptor K1)
- KNG1 (kininogen 1)
- KRAS (KRas proto-oncogene, GTPase)
- KRT10 (keratin 10)
- KRT13 (keratin 13)
- KRT4 (keratin 4)
- LIPN (lipase family member N)
- LTA (lymphotoxin alpha)
- LTBP4 (latent transforming growth factor beta binding protein 4)
- MICA (MHC class I polypeptide-related sequence A)
- MIF (macrophage migration inhibitory factor)
- MTHFR (methylenetetrahydrofolate reductase)
- MYOF (myoferlin)
- NCF2 (neutrophil cytosolic factor 2)
- NCSTN (nicastrin)
- NIPAL4 (NIPA like domain containing 4)
- NLRP1 (NLR family pyrin domain containing 1)
- NOS3 (nitric oxide synthase 3)
- NOTCH4 (notch receptor 4)
- NRAS (NRAS proto-oncogene, GTPase)
- OSMR (oncostatin M receptor)
- PDCD1 (programmed cell death 1)
- PIK3CA (phosphatidylinositol-4,5-bisphosphate 3-kinase catalytic subunit alpha)
- PLG (plasminogen)
- PNPLA1 (patatin like domain 1, omega-hydroxyceramide transacylase)
- POFUT1 (protein O-fucosyltransferase 1)
- POGLUT1 (protein O-glucosyltransferase 1)
- PRDX5 (peroxiredoxin 5)
- PSEN1 (presenilin 1)
- PSENEN (presenilin enhancer, gamma-secretase subunit)
- PTPN22 (protein tyrosine phosphatase non-receptor type 22)
- PYCR1 (pyrroline-5-carboxylate reductase 1)
- RAET1L (retinoic acid early transcript 1L)
- RECQL4 (RecQ like helicase 4)
- RIPK1 (receptor interacting serine/threonine kinase 1)
- RSPO4 (R-spondin 4)
- SERPING1 (serpin family G member 1)
- SH3BP2 (SH3 domain binding protein 2)
- SPINK5 (serine peptidase inhibitor Kazal type 5)
- STX17 (syntaxin 17)
- TEK (TEK receptor tyrosine kinase)
- TERC (telomerase RNA component)
- TGM1 (transglutaminase 1)
- TGM5 (transglutaminase 5)
- TLR1 (toll like receptor 1)
- TNF (tumor necrosis factor)
- TNFAIP3 (TNF alpha induced protein 3)
- TRAF1 (TNF receptor associated factor 1)
- TRAF3IP2 (TRAF3 interacting protein 2)
- TSBP1 (testis expressed basic protein 1)
- ULBP3 (UL16 binding protein 3)
- USB1 (U6 snRNA biogenesis phosphodiesterase 1)
- UVSSA (UV stimulated scaffold protein A)

Genes annotated directly: confidence 5, MedlinePlus | confidence 4, UniProtKB-KW (35):
- C4A (complement C4A (Chido/Rodgers blood group))
- C4B (complement C4B (Chido/Rodgers blood group))
- COL17A1 (collagen type XVII alpha 1 chain)
- COL7A1 (collagen type VII alpha 1 chain)
- CR2 (complement C3d receptor 2)
- CTLA4 (cytotoxic T-lymphocyte associated protein 4)
- DKC1 (dyskerin pseudouridine synthase 1)
- FCGR2B (Fc gamma receptor IIb)
- GJA1 (gap junction protein alpha 1)
- GJB3 (gap junction protein beta 3)
- GJB4 (gap junction protein beta 4)
- IRF5 (interferon regulatory factor 5)
- ITGA6 (integrin subunit alpha 6)
- ITGAM (integrin subunit alpha M)
- ITGB4 (integrin subunit beta 4)
- KRT17 (keratin 17)
- KRT83 (keratin 83)
- LAMA3 (laminin subunit alpha 3)
- LAMB3 (laminin subunit beta 3)
- LAMC2 (laminin subunit gamma 2)
- LTK (leukocyte receptor tyrosine kinase)
- NHP2 (NHP2 ribonucleoprotein)
- NOP10 (NOP10 ribonucleoprotein)
- PLEC (plectin)
- RASGRP1 (RAS guanyl releasing protein 1)
- RTEL1 (regulator of telomere elongation helicase 1)
- SLURP1 (secreted LY6/PLAUR domain containing 1)
- SMARCAD1 (SNF2 related chromatin remodeling ATPase with DExD box 1)
- STAT4 (signal transducer and activator of transcription 4)
- TERT (telomerase reverse transcriptase)
- TINF2 (TERF1 interacting nuclear factor 2)
- TLR5 (toll like receptor 5)
- TNFSF4 (TNF superfamily member 4)
- TREX1 (three prime repair exonuclease 1)
- WRAP53 (WD repeat containing antisense to TP53)

Genes annotated directly: confidence 4, UniProtKB-KW (45):
AAGAB, ABCB6, ACD, AQP5, CAST, CD151, CTSC, DCLRE1B, DSG1, DSP, DST, ENOSF1, EXPH5, GJB2, GJB6, ITGA3, JUP, KANK2, KDSR, KLHL24, KRT16, KRT6A, KRT6B, KRT6C, KRT9,
LORICRIN, MBTPS2, PARN, PERP, POMP, RHBDF2, RSPO1, SASH1, SERPINB7, SNAP29, TAT, TLR7, TRPM4, TRPV3, TUFT1, TYMS, VPS33B, WNT10A, XRCC5, XRCC6

Genes annotated directly: confidence 4, AmyCo (12):
- APOA1 (apolipoprotein A1)
- ACTA2 (actin alpha 2, smooth muscle)
- C9 (complement C9)
- INS (insulin)
- CDSN (corneodesmosin)
- LAMA1 (laminin subunit alpha 1)
- SERPINA1 (serpin family A member 1)
- CST3 (cystatin C)
- C3 (complement C3)
- APOE (apolipoprotein E)
- APCS (amyloid P component, serum)
- APOA4 (apolipoprotein A4)
